Organism: Bos taurus
Source: Gene Ontology annotations
Aspect: biological process
Evidence codes: IEA electronic annotation

Genes annotated directly (1):
- PAX1 (paired box 1): involved in, IEA

GO term: sclerotome development
The progression of the sclerotome over time, from its initial formation to the mature structure. The sclerotome is the portion of the somite that will give rise to a vertebra.
Identifier: GO:0061056
Parent terms: is a mesenchyme development; part of somite development
